# RAG2 (recombination activating 2) (part 3 of 6)

Organism: Homo sapiens
Source: GTRD 20.06
Method: at least one ChIP-seq meta-cluster of the factor in the promoter, -1000 to +100 bp from the transcription start site

Bound genes, continued:
ENSG00000257303, ENSG00000257327, ENSG00000257341, ENSG00000257379, ENSG00000257433, ENSG00000257489, ENSG00000257545, ENSG00000257622, ENSG00000257800, ENSG00000257808, ENSG00000257830, ENSG00000257839, ENSG00000257921, ENSG00000257954, ENSG00000258017, ENSG00000258048, ENSG00000258101, ENSG00000258186, ENSG00000258224, ENSG00000258256, ENSG00000258285, ENSG00000258311, ENSG00000258325, ENSG00000258376, ENSG00000258384,
ENSG00000258404, ENSG00000258415, ENSG00000258446, ENSG00000258457, ENSG00000258465, ENSG00000258511, ENSG00000258529, ENSG00000258539, ENSG00000258568, ENSG00000258569, ENSG00000258591, ENSG00000258620, ENSG00000258623, ENSG00000258633, ENSG00000258653, ENSG00000258655, ENSG00000258658, ENSG00000258665, ENSG00000258674, ENSG00000258677, ENSG00000258704, ENSG00000258728, ENSG00000258752, ENSG00000258777, ENSG00000258790,
ENSG00000258881, ENSG00000258924, ENSG00000258957, ENSG00000258982, ENSG00000258999, ENSG00000259003, ENSG00000259053, ENSG00000259054, ENSG00000259059, ENSG00000259060, ENSG00000259066, ENSG00000259080, ENSG00000259088, ENSG00000259115, ENSG00000259132, ENSG00000259164, ENSG00000259171, ENSG00000259242, ENSG00000259251, ENSG00000259316, ENSG00000259319, ENSG00000259347, ENSG00000259349, ENSG00000259353, ENSG00000259354,
ENSG00000259363, ENSG00000259372, ENSG00000259404, ENSG00000259424, ENSG00000259467, ENSG00000259475, ENSG00000259498, ENSG00000259522, ENSG00000259577, ENSG00000259595, ENSG00000259603, ENSG00000259609, ENSG00000259685, ENSG00000259687, ENSG00000259738, ENSG00000259747, ENSG00000259774, ENSG00000259784, ENSG00000259788, ENSG00000259826, ENSG00000259827, ENSG00000259843, ENSG00000259867, ENSG00000259943, ENSG00000259953,
ENSG00000259984, ENSG00000260000, ENSG00000260007, ENSG00000260018, ENSG00000260031, ENSG00000260081, ENSG00000260093, ENSG00000260101, ENSG00000260103, ENSG00000260148, ENSG00000260170, ENSG00000260173, ENSG00000260213, ENSG00000260219, ENSG00000260249, ENSG00000260274, ENSG00000260281, ENSG00000260282, ENSG00000260285, ENSG00000260302, ENSG00000260342, ENSG00000260352, ENSG00000260404, ENSG00000260430, ENSG00000260443,
ENSG00000260455, ENSG00000260475, ENSG00000260479, ENSG00000260493, ENSG00000260498, ENSG00000260519, ENSG00000260526, ENSG00000260537, ENSG00000260549, ENSG00000260565, ENSG00000260572, ENSG00000260608, ENSG00000260641, ENSG00000260657, ENSG00000260669, ENSG00000260714, ENSG00000260729, ENSG00000260735, ENSG00000260742, ENSG00000260774, ENSG00000260778, ENSG00000260806, ENSG00000260828, ENSG00000260874, ENSG00000260927,
ENSG00000260971, ENSG00000260992, ENSG00000261002, ENSG00000261029, ENSG00000261067, ENSG00000261071, ENSG00000261147, ENSG00000261202, ENSG00000261226, ENSG00000261242, ENSG00000261303, ENSG00000261349, ENSG00000261416, ENSG00000261420, ENSG00000261423, ENSG00000261431, ENSG00000261439, ENSG00000261459, ENSG00000261471, ENSG00000261485, ENSG00000261553, ENSG00000261575, ENSG00000261595, ENSG00000261717, ENSG00000261804,
ENSG00000261832, ENSG00000261884, ENSG00000261886, ENSG00000262099, ENSG00000262304, ENSG00000262481, ENSG00000262583, ENSG00000262587, ENSG00000262633, ENSG00000262660, ENSG00000262670, ENSG00000262728, ENSG00000262810, ENSG00000262879, ENSG00000263020, ENSG00000263063, ENSG00000263212, ENSG00000263307, ENSG00000263370, ENSG00000263620, ENSG00000263627, ENSG00000263709, ENSG00000263809, ENSG00000263884, ENSG00000263917,
ENSG00000263958, ENSG00000264070, ENSG00000264148, ENSG00000264187, ENSG00000264300, ENSG00000264538, ENSG00000264545, ENSG00000264575, ENSG00000264668, ENSG00000264772, ENSG00000264834, ENSG00000264920, ENSG00000265008, ENSG00000265028, ENSG00000265118, ENSG00000265257, ENSG00000265342, ENSG00000266036, ENSG00000266050, ENSG00000266101, ENSG00000266149, ENSG00000266441, ENSG00000266473, ENSG00000266824, ENSG00000266865,
ENSG00000266891, ENSG00000266904, ENSG00000266929, ENSG00000266933, ENSG00000266950, ENSG00000266969, ENSG00000267001, ENSG00000267002, ENSG00000267022, ENSG00000267059, ENSG00000267110, ENSG00000267120, ENSG00000267121, ENSG00000267125, ENSG00000267140, ENSG00000267144, ENSG00000267173, ENSG00000267174, ENSG00000267179, ENSG00000267188, ENSG00000267191, ENSG00000267228, ENSG00000267239, ENSG00000267245, ENSG00000267261,
ENSG00000267268, ENSG00000267278, ENSG00000267280, ENSG00000267282, ENSG00000267299, ENSG00000267312, ENSG00000267314, ENSG00000267321, ENSG00000267322, ENSG00000267340, ENSG00000267360, ENSG00000267395, ENSG00000267416, ENSG00000267422, ENSG00000267432, ENSG00000267475, ENSG00000267477, ENSG00000267519, ENSG00000267552, ENSG00000267570, ENSG00000267581, ENSG00000267598, ENSG00000267642, ENSG00000267654, ENSG00000267676,
ENSG00000267699, ENSG00000267740, ENSG00000267750, ENSG00000267751, ENSG00000267827, ENSG00000267852, ENSG00000267858, ENSG00000267986, ENSG00000268049, ENSG00000268061, ENSG00000268107, ENSG00000268133, ENSG00000268163, ENSG00000268173, ENSG00000268186, ENSG00000268230, ENSG00000268266, ENSG00000268364, ENSG00000268400, ENSG00000268643, ENSG00000268750, ENSG00000268784, ENSG00000268790, ENSG00000268804, ENSG00000268858,
ENSG00000268870, ENSG00000268889, ENSG00000269026, ENSG00000269038, ENSG00000269054, ENSG00000269107, ENSG00000269139, ENSG00000269153, ENSG00000269181, ENSG00000269303, ENSG00000269307, ENSG00000269388, ENSG00000269473, ENSG00000269476, ENSG00000269514, ENSG00000269533, ENSG00000269590, ENSG00000269646, ENSG00000269749, ENSG00000269755, ENSG00000269800, ENSG00000269859, ENSG00000269921, ENSG00000269954, ENSG00000269961,
ENSG00000270024, ENSG00000270136, ENSG00000270149, ENSG00000270177, ENSG00000270316, ENSG00000270332, ENSG00000270344, ENSG00000270419, ENSG00000270427, ENSG00000270562, ENSG00000270593, ENSG00000270604, ENSG00000270607, ENSG00000270673, ENSG00000270761, ENSG00000270775, ENSG00000270876, ENSG00000270889, ENSG00000271002, ENSG00000271040, ENSG00000271099, ENSG00000271109, ENSG00000271119, ENSG00000271200, ENSG00000271315,
ENSG00000271335, ENSG00000271361, ENSG00000271380, ENSG00000271443, ENSG00000271538, ENSG00000271576, ENSG00000271581, ENSG00000271616, ENSG00000271707, ENSG00000271714, ENSG00000271727, ENSG00000271741, ENSG00000271784, ENSG00000271853, ENSG00000271855, ENSG00000271857, ENSG00000271888, ENSG00000271918, ENSG00000271938, ENSG00000271949, ENSG00000271991, ENSG00000272053, ENSG00000272057, ENSG00000272081, ENSG00000272086,
ENSG00000272104, ENSG00000272145, ENSG00000272146, ENSG00000272162, ENSG00000272172, ENSG00000272192, ENSG00000272195, ENSG00000272205, ENSG00000272259, ENSG00000272269, ENSG00000272273, ENSG00000272282, ENSG00000272384, ENSG00000272410, ENSG00000272438, ENSG00000272459, ENSG00000272476, ENSG00000272502, ENSG00000272523, ENSG00000272524, ENSG00000272525, ENSG00000272556, ENSG00000272562, ENSG00000272645, ENSG00000272647,
ENSG00000272657, ENSG00000272662, ENSG00000272663, ENSG00000272677, ENSG00000272679, ENSG00000272693, ENSG00000272694, ENSG00000272721, ENSG00000272734, ENSG00000272741, ENSG00000272752, ENSG00000272762, ENSG00000272772, ENSG00000272822, ENSG00000272853, ENSG00000272869, ENSG00000272888, ENSG00000272894, ENSG00000272896, ENSG00000272916, ENSG00000272921, ENSG00000272931, ENSG00000272933, ENSG00000272967, ENSG00000272969,
ENSG00000272980, ENSG00000272994, ENSG00000273004, ENSG00000273025, ENSG00000273047, ENSG00000273049, ENSG00000273062, ENSG00000273084, ENSG00000273106, ENSG00000273129, ENSG00000273137, ENSG00000273154, ENSG00000273155, ENSG00000273167, ENSG00000273179, ENSG00000273184, ENSG00000273189, ENSG00000273217, ENSG00000273249, ENSG00000273269, ENSG00000273270, ENSG00000273297, ENSG00000273299, ENSG00000273340, ENSG00000273341,
ENSG00000273345, ENSG00000273432, ENSG00000273472, ENSG00000273537, ENSG00000273571, ENSG00000273596, ENSG00000273654, ENSG00000273674, ENSG00000273734, ENSG00000274086, ENSG00000274114, ENSG00000274259, ENSG00000274322, ENSG00000274430, ENSG00000274605, ENSG00000274760, ENSG00000274798, ENSG00000274874, ENSG00000274922, ENSG00000274934, ENSG00000275069, ENSG00000275121, ENSG00000275198, ENSG00000275294, ENSG00000275372,
ENSG00000275406, ENSG00000275468, ENSG00000275559, ENSG00000275613, ENSG00000275645, ENSG00000275646, ENSG00000275674, ENSG00000275693, ENSG00000275919, ENSG00000276087, ENSG00000276089, ENSG00000276116, ENSG00000276141, ENSG00000276302, ENSG00000276528, ENSG00000276530, ENSG00000276609, ENSG00000276784, ENSG00000276805, ENSG00000276958, ENSG00000276991, ENSG00000277072, ENSG00000277108, ENSG00000277112, ENSG00000277142,
ENSG00000277269, ENSG00000277324, ENSG00000277427, ENSG00000277444, ENSG00000277460, ENSG00000277496, ENSG00000277502, ENSG00000277511, ENSG00000277524, ENSG00000277599, ENSG00000277602, ENSG00000277755, ENSG00000277782, ENSG00000277830, ENSG00000277922, ENSG00000277986, ENSG00000278013, ENSG00000278050, ENSG00000278077, ENSG00000278144, ENSG00000278200, ENSG00000278922, ENSG00000278952, ENSG00000278962, ENSG00000278963,
ENSG00000278982, ENSG00000278993, ENSG00000279035, ENSG00000279048, ENSG00000279063, ENSG00000279065, ENSG00000279075, ENSG00000279086, ENSG00000279114, ENSG00000279119, ENSG00000279140, ENSG00000279198, ENSG00000279212, ENSG00000279227, ENSG00000279243, ENSG00000279257, ENSG00000279259, ENSG00000279283, ENSG00000279306, ENSG00000279329, ENSG00000279369, ENSG00000279393, ENSG00000279407, ENSG00000279422, ENSG00000279430,
ENSG00000279444, ENSG00000279446, ENSG00000279491, ENSG00000279539, ENSG00000279584, ENSG00000279601, ENSG00000279602, ENSG00000279605, ENSG00000279609, ENSG00000279613, ENSG00000279673, ENSG00000279689, ENSG00000279691, ENSG00000279692, ENSG00000279693, ENSG00000279708, ENSG00000279742, ENSG00000279753, ENSG00000279781, ENSG00000279791, ENSG00000279799, ENSG00000279803, ENSG00000279806, ENSG00000279809, ENSG00000279827,
ENSG00000279840, ENSG00000279865, ENSG00000279879, ENSG00000279886, ENSG00000279901, ENSG00000279908, ENSG00000279988, ENSG00000280032, ENSG00000280046, ENSG00000280122, ENSG00000280129, ENSG00000280161, ENSG00000280177, ENSG00000280186, ENSG00000280187, ENSG00000280194, ENSG00000280233, ENSG00000280247, ENSG00000280277, ENSG00000280303, ENSG00000280326, ENSG00000280331, ENSG00000280367, ENSG00000280414, ENSG00000280417,
ENSG00000280426, ENSG00000280440, ENSG00000280530, ENSG00000280607, ENSG00000280671, ENSG00000280717, ENSG00000280734, ENSG00000280778, ENSG00000280890, ENSG00000280916, ENSG00000280987, ENSG00000280991, ENSG00000281010, ENSG00000281126, ENSG00000281311, ENSG00000281348, ENSG00000281501, ENSG00000281620, ENSG00000281741, ENSG00000281760, ENSG00000281808, ENSG00000281873, ENSG00000282199, ENSG00000282206, ENSG00000282278,
ENSG00000282527, ENSG00000282682, ENSG00000282827, ENSG00000282836, ENSG00000282840, ENSG00000282870, ENSG00000282975, ENSG00000282988, ENSG00000282995, ENSG00000282996, ENSG00000283023, ENSG00000283064, ENSG00000283108, ENSG00000283138, ENSG00000283151, ENSG00000283189, ENSG00000283196, ENSG00000283201, ENSG00000283208, ENSG00000283224, ENSG00000283233, ENSG00000283263, ENSG00000283321, ENSG00000283332, ENSG00000283352,
ENSG00000283355, ENSG00000283411, ENSG00000283430, ENSG00000283460, ENSG00000283467, ENSG00000283515, ENSG00000283528, ENSG00000283529, ENSG00000283549, ENSG00000283563, ENSG00000283580, ENSG00000283590, ENSG00000283619, ENSG00000283635, ENTPD1-AS1, ENTPD2, ENTPD3-AS1, ENTPD4, ENTPD5, ENTPD6, ENTPD7, ENTR1, ENTREP3, ENY2, EOGT,
EOLA1, EOLA1-DT, EOLA2, EOLA2-DT, EOMES, EP300, EP300-AS1, EP400, EP400P1, EPAS1, EPB41, EPB41L2, EPB41L4B, EPB41L5, EPC1, EPC1-AS1, EPC2, EPCAM, EPCIP-AS1, EPDR1, EPG5, EPHA1, EPHA3, EPHA4, EPHB3,
EPHB6, EPHX1, EPHX2, EPHX3, EPHX4, EPM2A, EPM2A-DT, EPM2AIP1, EPN1, EPN2, EPN2-AS1, EPRS1, EPS15, EPS15L1, EPS8, EPS8L1, EPS8L2, EPSTI1, ERAL1, ERAP1, ERBB2, ERBB3, ERBIN, ERC1, ERCC1,
ERCC2, ERCC3, ERCC4, ERCC5, ERCC6, ERCC6L, ERCC6L2, ERCC6L2-AS1, ERCC8, EREG, ERF, ERFE, ERG, ERG28, ERGIC1, ERGIC2, ERGIC3, ERH, ERI1, ERI2, ERI3, ERICH1, ERICH6, ERICH6-AS1, ERICH6B,
ERLEC1, ERLIN1, ERLIN2, ERMAP, ERMARD, ERMN, ERMP1, ERN1, ERN2, ERO1A, ERO1B, ERP29, ERP44, ERRFI1, ERV3-1, ERVFRD-1, ERVK3-1, ESAM, ESAM-AS1, ESCO1, ESCO2, ESD, ESF1, ESPL1, ESPN,
ESR2, ESRP1, ESRP2, ESRRA, ESRRG, ESS2, ESYT1, ESYT2, ESYT3, ETAA1, ETF1, ETFA, ETFB, ETFBKMT, ETFDH, ETFRF1, ETHE1, ETNK1, ETNK1-DT, ETNK2, ETNPPL, ETS1, ETS2, ETV1, ETV2,
ETV3, ETV5, ETV6, ETV7, EVA1B, EVA1C, EVI2A, EVI2B, EVI5, EVI5L, EVL, EWSR1, EXD1, EXD2, EXD3, EXO1, EXO5, EXOC1, EXOC3, EXOC3L1, EXOC4, EXOC5, EXOC6, EXOC6B, EXOC7,
EXOC8, EXOG, EXOSC1, EXOSC10, EXOSC3, EXOSC4, EXOSC5, EXOSC6, EXOSC7, EXOSC8, EXOSC9, EXT1, EXT2, EXTL2, EXTL3, EXTL3-AS1, EYA3, EZH1, EZH2, EZR, F11R, F12, F2R, F2RL1, F5,
F8, FA2H, FAABTP, FAAH, FAAH2, FAAP100, FAAP20, FAAP24, FABP3, FABP5, FABP5P3, FADD, FADS1, FADS2, FAF1, FAF2, FAH, FAHD1, FAHD2A, FAHD2B, FAIM, FAIM2, FALEC, FAM107B, FAM110A,
FAM110C, FAM111A, FAM111A-DT, FAM111B, FAM114A2, FAM117A, FAM117B, FAM120A, FAM120AOS, FAM120B, FAM120C, FAM124A, FAM124B, FAM131A, FAM131B, FAM131B-AS2, FAM131C, FAM133A, FAM133B, FAM135A, FAM13A, FAM13B, FAM149A, FAM149B1, FAM151B,
FAM151B-DT, FAM153CP, FAM156A, FAM161A, FAM161B, FAM162A, FAM167A, FAM168A, FAM168B, FAM169A, FAM169BP, FAM170B-AS1, FAM171A1, FAM171A2, FAM171B, FAM174A, FAM174A-DT, FAM174B, FAM174C, FAM185A, FAM187A, FAM193A, FAM193B, FAM199X, FAM204A,
FAM20B, FAM216A, FAM217B, FAM218A, FAM219A, FAM219B, FAM21EP, FAM220A, FAM221A, FAM221B, FAM222A, FAM222B, FAM227A, FAM227B, FAM228B, FAM229B, FAM234A, FAM234B, FAM241B, FAM24B, FAM27B, FAM32A, FAM3A, FAM3B, FAM3C,
FAM47E, FAM50A, FAM50B, FAM53A, FAM53B, FAM66B, FAM66C, FAM66E, FAM76A, FAM76B, FAM78A, FAM81A, FAM86B1, FAM86B2, FAM86B3P, FAM86C1P, FAM86C2P, FAM86DP, FAM86EP, FAM86FP, FAM86GP, FAM86HP, FAM86KP, FAM86MP, FAM88B,
FAM89B, FAM8A1, FAM91A1, FAN1, FANCA, FANCB, FANCD2, FANCE, FANCG, FANCI, FANCL, FANCM, FANK1, FAR1, FAR2, FAR2-AS1, FARP1, FARP2, FARS2, FARSA, FARSB, FAS, FASN, FASTK, FASTKD1,
FASTKD2, FASTKD3, FASTKD4, FASTKD5, FAT1, FAT4, FAU, FAUP4, FAXDC2, FBF1, FBH1, FBL, FBLIM1, FBLN1, FBLN2, FBLN5, FBLN7, FBN1, FBN1-DT, FBP1, FBRS, FBRSL1, FBXL12, FBXL13, FBXL14,
FBXL15, FBXL16, FBXL17, FBXL18, FBXL19, FBXL19-AS1, FBXL2, FBXL20, FBXL3, FBXL4, FBXL5, FBXL6, FBXL8, FBXL9P, FBXO10, FBXO11, FBXO15, FBXO2, FBXO21, FBXO24, FBXO25, FBXO28, FBXO3, FBXO30, FBXO31,
FBXO32, FBXO33, FBXO34, FBXO34-AS1, FBXO36, FBXO38, FBXO4, FBXO41, FBXO42, FBXO43, FBXO44, FBXO45, FBXO46, FBXO48, FBXO5, FBXO6, FBXO7, FBXO8, FBXO9, FBXW11, FBXW2, FBXW4, FBXW5, FBXW7, FBXW8,
FBXW9, FCF1, FCGRT, FCHO1, FCHO2, FCHSD1, FCHSD2, FCMR, FCRL6, FCRLB, FCSK, FDFT1, FDPS, FDX2, FDXACB1, FDXR, FECH, FEM1A, FEM1B, FEM1C, FEN1, FENDRR, FER, FER1L4, FERMT2,
FERMT3, FERRY3, FGD3, FGD4, FGD5-AS1, FGD5P1, FGD6, FGF14-AS2, FGF14-IT1, FGF18, FGF20, FGF22, FGF7, FGF8, FGF9, FGFBP2, FGFBP3, FGFR1, FGFR2, FGFR3, FGFR4, FGFRL1, FGGY, FGR, FH,
FHIP1A, FHIP1A-DT, FHIP1B, FHIP2A, FHIP2B, FHIT, FHL1, FHL1P1, FHL2, FHL3, FHOD1, FIBP, FICD, FIG4, FIGNL1, FILIP1L, FIP1L1, FIRRE, FIRRM, FIS1, FITM2, FIZ1, FJX1, FKBP10, FKBP11,
FKBP14, FKBP15, FKBP1A, FKBP1B, FKBP2, FKBP3, FKBP4, FKBP5, FKBP7, FKBP8, FKBP9, FKBPL, FKRP, FKTN, FKTN-AS1, FLAD1, FLCN, FLG-AS1, FLI1, FLII, FLJ13224, FLJ30679, FLJ33534, FLJ38576, FLNA,
FLNB, FLNC-AS1, FLOT1, FLOT2, FLT1, FLT3, FLT3LG, FLT4, FLVCR1, FLVCR1-DT, FLVCR2, FLYWCH1, FLYWCH2, FMC1, FMC1-LUC7L2, FMN1, FMNL1, FMNL2, FMNL3, FMO4, FMO5, FMR1, FMR1-AS1, FN1, FN3K,
FN3KRP, FNBP1, FNBP1L, FNBP4, FNDC1, FNDC11, FNDC3A, FNDC3B, FNDC4, FNDC5, FNIP1, FNIP2, FNTA, FNTB, FO704657.1, FOCAD, FOCAD-AS1, FOS, FOSB, FOSL1, FOSL2, FOXA3, FOXC2, FOXD3-AS1, FOXF1,
FOXJ1, FOXJ2, FOXJ3, FOXK1, FOXK2, FOXM1, FOXN2, FOXN3, FOXN3-AS1, FOXN4, FOXO1, FOXO3, FOXO4, FOXP1, FOXP4, FOXP4-AS1, FOXRED1, FOXRED2, FPGS, FPGT, FPGT-TNNI3K, FRA10AC1, FRAS1, FRAT1, FRAT2,
FREM3, FRG1, FRG1-DT, FRG1BP, FRG1CP, FRG1HP, FRG1JP, FRMD3, FRMD3-AS1, FRMD4A, FRMD4B, FRMD5, FRMD6, FRMD6-AS1, FRMD8, FRMPD1, FRRS1, FRS2, FRS3, FRY, FRYL, FRZB, FSAF1, FSCN1, FSD1,
FSD1L, FSIP1, FST, FSTL1, FSTL3, FTCD, FTCDNL1, FTH1, FTH1P22, FTL, FTO, FTSJ1, FTSJ3, FTX, FUBP1, FUBP3, FUCA1, FUCA2, FUNDC1, FUNDC2, FUOM, FURIN, FUS, FUT4, FUT8,
FUZ, FXN, FXR1, FXR2, FXYD5, FXYD6, FYCO1, FYN, FYRD1, FYTTD1, FZD1, FZD2, FZD3, FZD5, FZD6, FZD7, FZD8, FZD9, FZR1, G2E3, G3BP1, G3BP2, G6PC3, G6PD, GAA,
GAB1, GAB2, GAB3, GABARAP, GABARAPL1, GABARAPL2, GABBR1, GABPA, GABPB1, GABPB2, GABRR1, GAD1, GAD2, GADD45A, GADD45B, GADD45G, GADD45GIP1, GADL1, GAK, GAL3ST3, GAL3ST4, GALC, GALE, GALK1, GALK2,
GALM, GALNS, GALNT1, GALNT10, GALNT11, GALNT12, GALNT18, GALNT2, GALNT3, GALNT4, GALNT6, GALNT7, GALNT7-DT, GALT, GAMT, GANAB, GANC, GAPDH, GAPVD1, GAR1, GAR1-DT, GAREM1, GAREM2, GARIN5A, GARNL3,
GARRE1, GARS1, GART, GAS1, GAS1RR, GAS2, GAS2L1, GAS2L3, GAS5, GAS7, GASK1A, GATA3, GATA3-AS1, GATAD1, GATAD2A, GATAD2B, GATB, GATC, GATD1, GATD1-DT, GATD3, GATM, GBA1, GBA1LP, GBA2,
GBF1, GBGT1, GBP1, GBX1, GCA, GCAT, GCAWKR, GCC1, GCC2, GCC2-AS1, GCDH, GCFC2, GCH1, GCHFR, GCK, GCLC, GCLM, GCN1, GCNT1, GCNT2, GCSAM, GCSH, GCSIR, GDAP1, GDAP2,
GDE1, GDF10, GDF11, GDF5, GDF9, GDI1, GDI2, GDPD1, GDPD5, GDPGP1, GEM, GEMIN2, GEMIN4, GEMIN5, GEMIN6, GEMIN7, GEMIN8, GEN1, GET1, GET3, GET4, GFAP, GFER, GFI1, GFI1B,
GFM1, GFM2, GFOD1, GFOD2, GFOD3P, GFPT1, GFPT2, GFRA3, GFUS, GGA1, GGA2, GGA3, GGACT, GGCT, GGCTP1, GGCX, GGH, GGNBP2, GGPS1, GGT7, GHDC, GHET1, GHITM, GID4, GID8,
GIGYF2, GIHCG, GIMAP1, GIMAP1-GIMAP5, GIMAP5, GIMAP6, GIN1, GINM1, GINS1, GINS2, GINS3, GINS4, GIPC1, GIPC2, GIRGL, GIT1, GIT2, GJB2, GJB6, GK, GK5, GKAP1, GLA, GLB1, GLB1L,
GLB1L2, GLB1L3, GLCCI1, GLCE, GLDC, GLE1, GLG1, GLI1, GLI4, GLIPR1, GLIPR1L1, GLIPR1L2, GLIPR2, GLIS1, GLMN, GLMP, GLO1, GLOD4, GLP1R, GLRX, GLRX2, GLRX3, GLRX5, GLS, GLS2,
GLT8D1, GLT8D2, GLTC1, GLTP, GLUD1, GLUD1P2, GLUD1P3, GLUL, GLYATL1, GLYATL1-AS1, GLYCTK, GLYR1, GM2A, GMCL1, GMDS, GMDS-DT, GMEB1, GMEB2, GMFB, GMFG, GMIP, GMNC, GMNN, GMPPA, GMPPB,
GMPR, GMPR2, GMPS, GNA11, GNA12, GNA13, GNA15, GNA15-DT, GNAI1, GNAI2, GNAI3, GNAL, GNAO1, GNAO1-DT, GNAQ, GNAS, GNAS-AS1, GNAT1, GNAT2, GNB1, GNB1-DT, GNB1L, GNB2, GNB4, GNB5,
GNE, GNG10, GNG13, GNG2, GNG4, GNG5, GNG7, GNG8, GNGT2, GNL1, GNL2, GNL3, GNL3L, GNMT, GNPAT, GNPDA1, GNPDA2, GNPNAT1, GNPTAB, GNPTG, GNRHR2, GNS, GOLGA1, GOLGA2, GOLGA3,
GOLGA4, GOLGA4-AS1, GOLGA5, GOLGA7, GOLGA7B, GOLGA7B-DT, GOLGA8A, GOLGA8B, GOLGB1, GOLIM4, GOLM1, GOLM2, GOLPH3, GOLPH3L, GOLT1B, GON4L, GON7, GOPC, GORAB, GORAB-AS1, GORASP1, GORASP2, GOSR1, GOSR2, GOT1,
GOT1-DT, GOT2, GPAA1, GPALPP1, GPAM, GPANK1, GPAT4, GPATCH11, GPATCH2, GPATCH2L, GPATCH3, GPATCH4, GPATCH8, GPBP1, GPBP1L1, GPC1, GPC2, GPC3, GPCPD1, GPD1L, GPD2, GPER1, GPHN, GPHRA, GPHRB,
GPI, GPKOW, GPLD1, GPM6A, GPM6B, GPN1, GPN2, GPN3, GPNMB, GPR107, GPR108, GPR132, GPR137, GPR137B, GPR137C, GPR146, GPR155, GPR157, GPR160, GPR162, GPR17, GPR173, GPR176, GPR176-DT, GPR180,
GPR19, GPR199P, GPR21, GPR26, GPR27, GPR3, GPR37, GPR39, GPR6, GPR63, GPR68, GPR89P, GPRASP1, GPRASP2, GPRASP3, GPRC5B, GPRC5C, GPS1, GPS2, GPS2P2, GPSM1, GPSM2, GPSM3, GPT2, GPX1,
GPX3, GPX4, GPX7, GRAMD1A, GRAMD1B, GRAMD1C, GRAMD2B, GRAMD4, GRAP2, GRB10, GRB14, GRB2, GRB7, GRHL1, GRHPR, GRIA2, GRID2IP, GRIK5, GRIN1, GRIN2C, GRIN3B, GRINA, GRIPAP1, GRK1, GRK2,
GRK3, GRK3-AS1, GRK4, GRK5, GRK6, GRM2, GRN, GRPEL1, GRPEL2, GRSF1, GRWD1, GS1-24F4.2, GSAP, GSDMA, GSDMD, GSDME, GSE1, GSEC, GSK3A, GSK3B, GSK3B-DT, GSKIP, GSN, GSPT1, GSPT2,
GSR, GSS, GSTA4, GSTCD, GSTK1, GSTM1, GSTM2, GSTM3, GSTM4, GSTM5, GSTO1, GSTO2, GSTP1, GSTZ1, GTF2A1, GTF2A1-AS1, GTF2A2, GTF2B, GTF2E1, GTF2E2, GTF2F1, GTF2F2, GTF2H1, GTF2H2C, GTF2H3,
GTF2H4, GTF2H5, GTF2I, GTF2IP1, GTF2IP12, GTF2IP4, GTF2IRD1, GTF2IRD1P1, GTF2IRD2, GTF2IRD2B, GTF3A, GTF3C1, GTF3C2, GTF3C2-AS2, GTF3C3, GTF3C4, GTF3C5, GTF3C6, GTPBP1, GTPBP2, GTPBP3, GTPBP4, GTPBP6, GTPBP8, GTSE1,
GTSE1-DT, GTSF1, GUCD1, GUCY1A1, GUCY1B1, GUF1, GUK1, GUSB, GUSBP1, GUSBP11, GUSBP2, GUSBP5, GVINP1, GVQW3, GXYLT1, GXYLT2, GYG1, GYG2, GYS1, GZF1, H1-0, H1-1, H1-10, H1-2, H1-3,
H1-4, H1-5, H1-9P, H2AC10P, H2AC11, H2AC12, H2AC13, H2AC14, H2AC15, H2AC16, H2AC17, H2AC20, H2AC21, H2AC25, H2AC4, H2AC6, H2AC7, H2AC8, H2AX, H2AZ1, H2AZ2, H2AZ2-DT, H2BC10, H2BC11, H2BC12,
H2BC13, H2BC14, H2BC15, H2BC16P, H2BC17, H2BC18, H2BC21, H2BC26, H2BC27P, H2BC3, H2BC4, H2BC5, H2BC6, H2BC7, H2BC8, H2BC9, H3-3A, H3-3B, H3C1, H3C10, H3C11, H3C12, H3C4, H3C6, H3C8,
H3C9P, H4C1, H4C11, H4C12, H4C13, H4C16, H4C2, H4C3, H4C4, H4C6, H4C8, H6PD, HAAO, HABP4, HACD1, HACD2, HACD3, HACD4, HACE1, HACL1, HACL2, HADH, HAGH, HAGHL, HAPSTR1,
HAR1B, HARBI1, HARS1, HARS2, HAS3, HASPIN, HAT1, HAUS1, HAUS2, HAUS3, HAUS4, HAUS5, HAUS5-DT, HAUS6, HAUS7, HAUS8, HAVCR2, HAX1, HBEGF, HBP1, HBS1L, HCCS, HCCS-DT, HCFC1, HCFC1R1,
HCFC2, HCG18, HCG25, HCG27, HCG9, HCLS1, HCN3, HCP5, HCRTR1, HCST, HDAC1, HDAC10, HDAC11, HDAC11-AS1, HDAC2, HDAC3, HDAC4, HDAC4-AS1, HDAC5, HDAC6, HDAC7, HDAC8, HDAC9, HDDC2, HDDC3,
HDGF, HDGFL2, HDGFL3, HDHD2, HDHD3, HDHD5, HDHD5-AS1, HDIP1, HDLBP, HEATR1, HEATR3, HEATR5A, HEATR5A-DT, HEATR5B, HEATR6, HEBP1, HEBP2, HECA, HECTD1, HECTD2, HECTD3, HECTD4, HECW2, HEG1, HEIH,
HELB, HELLS, HELQ, HELZ, HELZ2, HEMK1, HEMK2, HENMT1, HERC1, HERC2P2, HERC3, HERC4, HERC5, HERC6, HERPUD1, HERPUD2, HERPUD2-AS1, HES1, HES4, HES5, HES6, HEXA, HEXA-AS1, HEXB, HEXD,
HEXIM1, HEXIM2, HEXIM2-AS2, HEY1, HEY2, HEY2-AS1, HEYL, HFM1, HGF, HGH1, HGS, HGSNAT, HHAT, HHATL, HHATL-AS1, HHIP, HHIP-AS1, HIBADH, HIC1, HIC2, HID1, HIF1A, HIF1A-AS3, HIF1AN, HIGD1A,
HIGD2B, HIKESHI, HILPDA, HILPDA-AS1, HINFP, HINT1, HINT2, HINT3, HIP1, HIP1R, HIPK1, HIPK1-AS1, HIPK2, HIPK3, HIRA, HIRIP3, HIST1H3B, HIST1H3C, HIST2H2AA4, HIVEP1, HIVEP2, HJURP, HJV, HK1, HK2,
HK2-DT, HLA-A, HLA-B, HLA-C, HLA-DMA, HLA-DMB, HLA-DOA, HLA-DQB1, HLA-E, HLA-F, HLA-F-AS1, HLA-H, HLA-K, HLCS, HLCS-AS1, HLF, HLTF, HLTF-AS1, HLX, HLX-AS1, HM13, HM13-AS1, HMBOX1, HMBS, HMCES,
HMG20A, HMG20B, HMGA1, HMGA2, HMGA2-AS1, HMGB1, HMGB1P5, HMGB2, HMGB3, HMGB3P22, HMGB3P4, HMGCL, HMGCR, HMGCS1, HMGN1, HMGN2, HMGN3, HMGN4, HMGN5, HMGXB3, HMGXB4, HMHB1, HMMR, HMOX1, HMOX2,
HMSD, HNRNPA0, HNRNPA1, HNRNPA1P49, HNRNPA2B1, HNRNPA3, HNRNPAB, HNRNPC, HNRNPD, HNRNPDL, HNRNPF, HNRNPH1, HNRNPH2, HNRNPH3, HNRNPK, HNRNPL, HNRNPLL, HNRNPM, HNRNPR, HNRNPU, HNRNPUL1, HNRNPUL2, HNRNPUL2-BSCL2, HOATZ, HOMER2,
HOMEZ, HOOK1, HOOK2, HOOK3, HOPX, HOTAIRM1, HOXA1, HOXA10, HOXA10-AS, HOXA10-HOXA9, HOXA13, HOXA4, HOXA6, HOXA7, HOXA9, HOXB-AS1, HOXB2, HOXB5, HOXC10, HOXC4, HOXD8, HP1BP3, HPCAL1, HPCAL4, HPDL,
HPF1, HPGD, HPRT1, HPS1, HPS3, HPS4, HPS5, HPSE, HPX, HRAS, HRH2, HRH3, HRK, HROB, HS1BP3, HS2ST1, HS3ST1, HS3ST3B1, HS6ST1, hsa-mir-423, HSBP1, HSBP1L1, HSCB, HSD11B1L, HSD11B2,
HSD17B1, HSD17B1-AS1, HSD17B10, HSD17B11, HSD17B12, HSD17B14, HSD17B4, HSD17B6, HSD17B7, HSD17B7P2, HSD17B8, HSD3B7, HSD52, HSDL1, HSDL2, HSF1, HSF2BP, HSH2D, HSP90AA1, HSP90AB1, HSP90B1, HSPA13, HSPA14, HSPA1A, HSPA1B,
HSPA1L, HSPA2, HSPA2-AS1, HSPA4, HSPA4L, HSPA5, HSPA5-DT, HSPA6, HSPA8, HSPA9, HSPB1, HSPB6, HSPB9, HSPBAP1, HSPBP1, HSPD1, HSPE1, HSPE1-MOB4, HSPG2, HSPH1, HTATIP2, HTATSF1, HTD2, HTR2A, HTR5A,
HTR7, HTR7P1, HTRA2, HTT, HTT-AS, HUS1, HUWE1, HVCN1, HYAL2, HYAL3, HYCC1, HYCC2, HYI, HYI-AS1, HYKK, HYLS1, HYMAI, HYOU1, HYPK, IAH1, IARS1, IARS2, IBA57, IBA57-DT, IBTK,
ICA1L, ICAM1, ICAM3, ICAM4-AS1, ICAM5, ICE1, ICE2, ICMT, ICMT-DT, ICOS, ID1, ID2, ID2-AS1, ID3, IDE, IDH1, IDH1-AS1, IDH2, IDH3A, IDH3B, IDH3G, IDI1, IDNK, IDS, IDUA,
IER2, IER3IP1, IER5, IER5L, IFFO1, IFFO2, IFI16, IFI27L1, IFI27L2, IFI30, IFI35, IFI44, IFI6, IFIH1, IFIT1, IFIT2, IFIT3, IFIT5, IFITM1, IFITM2, IFITM3, IFNAR1, IFNAR2, IFNGR1, IFNGR2,
IFRD1, IFRD2, IFT122, IFT140, IFT172, IFT20, IFT22, IFT25, IFT27, IFT38, IFT43, IFT46, IFT52, IFT54, IFT56, IFT57, IFT70A, IFT70B, IFT74, IFT74-AS1, IFT80, IFT81, IFT88, IFTAP, IGBP1,
IGDCC4, IGF1R, IGF2BP1, IGF2BP2, IGF2BP3, IGF2R, IGFBP4, IGFBP6, IGFBP7, IGFBP7-AS1, IGFLR1, IGHMBP2, IGHV1-18, IGHV1-2, IGHV1-24, IGHV1-3, IGHV1-69-2, IGHV3-37, IGHV7-27, IGHV7-34-1, IGHVII-44-2, IGHVII-53-1, IGHVII-60-1, IGLV1-51, IGLV11-55
